# NR2C2 (nuclear receptor subfamily 2 group C member 2)

Organism: Homo sapiens
Source: ChIP-Atlas target genes
Method: ChIP-seq peaks within 1 kb of the transcription start site, averaged over public experiments; at most 1,000 genes are listed

Genes ranked by mean peak score (1000):
NUP107, RPS20, CHMP4B, ZNF529, PARL, TNFAIP1, IFT20, MRPL20, MRPL53, TOGARAM1, KLHL28, POLL, DPCD, NOL7, FBXL19, SNRPF, MRPS10, MYL5, ATP5ME, DNAJC11, MTRF1, MANBAL, SLF1, KIAA0825, RPS21,
MFAP3, FAM114A2, TRAPPC4, RPS25, CNOT2, NDUFB7, PCNX3, RPS26, MORN2, DHX57, MCRS1, KDM4D, CWC15, CLNS1A, EIF3M, HIKESHI, MAP3K11, PCBP2, ASB8, GFM1, CCDC146, MRPL33, TMEM101, PMPCB, UTP23,
TMED10, MRPS28, TMCO1, DPH7, KRR1, BOD1L1, RPS3A, KDM5A, CCDC77, EYA3, DNAJC14, UBE2G2, MRPS15, EBAG9, CTR9, MRPS23, TMEM248, ZBTB6, PSMB7, PSMA6, TRIP13, BRD9, GABPA, ATP5PF, RPS5,
NACA, UQCC1, KRIT1, ANKIB1, NFXL1, SDR39U1, SMARCD2, MIGA1, RPL37, PPIH, GOLGB1, SLIRP, ALKBH1, PARPBP, NUP37, ZNF3, CCZ1B, C16orf86, PSMD9, HPD, RPF1, ROMO1, NFS1, USP37, CNOT9,
INO80B, PRPF6, YKT6, SNIP1, LRRFIP2, KNOP1, SDHD, CSNK1G1, DHX8, NAA20, SCAP, KAT8, TOMM70, LNP1, DPP9, TAF2, RNF121, LOC100133315, GPATCH8, NEK9, EHMT1, UBL5, SELENOI, ADGRF3, RPS6KC1,
MAPKAP1, ZNF740, CSAD, YME1L1, IMPACT, TSLIG2, C6orf89, SNRPB2, ANAPC15, TWNK, MRPL43, THAP1, WDR46, PFDN6, PHF12, PIK3CA, CDKL3, RUVBL1, SF3B4, RPL31, RPL34, ZGPAT, ARFRP1, COASY, TIMMDC1,
TTLL1, LAMTOR3, SART1, RPL29, RBM8A, CGGBP1, C3orf38, TMA7, CCDC51, ZNF764, ZNF596, SPPL2B, LSM7, ERLEC1, ASB3, TTI1, RPRD1B, YIPF5, KCTD16, RPL35, ARPC5L, TNRC6A, AFG2A, NUDT6, COG3,
MRPS16, ATP11A, CSTF3, CSTF1, AURKA, TPRKB, INTS1, DDX42, CCDC47, TTC14, CCDC59, LARP4, LOC390877, GTF2F1, GLRX5, TBCD, SERP1, EIF2A, SNRNP200, ZNHIT2, FCF1, AREL1, WTAP, SOD2, GPS2,
TRIM23, TRAPPC13, SHLD3, MALSU1, SEC11A, PGGT1B, GPR137, IQANK1, SACK1H, SRP54, TTC31, CCDC142, NDUFAF6, FAM193B, FRS2, RAD23A, GCN1, CRNKL1, CFAP61, U2SURP, DNAAF8, ANKS3, ZHX1-C8orf76, ZHX1, PRPF40A,
SPATA2, RPL27, MSANTD4, EIF2B2, SNX29, METTL17, MRPL27, EME1, TMEM167B, TSR1, SGSM2, DIS3L2, TMED7-TICAM2, TMED7, ORC4, MBD5, LAS1L, THADA, ERCC4, RALA, C9orf85, ABHD17B, KHDC4, ALG14, CD2BP2,
CUTC, COX15, PHF5A, ACO2, SAMM50, CHCHD1, NEK2, SCLY, TIPRL, TBC1D22A, ZBTB43, SF3A2, PLEKHJ1, NUDT5, CDC123, TMEM33, WDR7, SKIC2, NELFE, ECSIT, GTF2A2, PSMC5, FTSJ3, ERI3, PSMD14,
PSMD3, TENT2, DUS1L, RAB11A, SYNJ2BP-COX16, SYNJ2BP, TMEM127, CIAO1, SUPT16H, SRP72, TMEM9B, DUS3L, PCBP1, VMP1, PTRH2, PALB2, DCTN5, SMYD5, TERF2IP, KARS1, PNISR, RPS14, SCFD1, SF3B6, FAM228B,
FAM156A, SCRN3, CIRSR, LRRC47, SLC39A9, ERH, AGPS, RFNG, GPS1, UCK1, TAF1A, RRS1, SCAMP4, ADAT3, RAB11FIP2, RARS2, ORC3, ZNF446, RBKS, BABAM2, ACBD3, ELP6, TRMT2A, RANBP1, DCUN1D5,
SMIM20, LRPPRC, MIEF1, HUS1, TTC9C, HNRNPUL2, RBSN, BRAP, ACAD10, YARS1, S100PBP, MYG1, USP38, ATP5F1A, ASXL1, HSP90B1, DNAJA2, SNRPE, AURKAIP1, ZFP91, LPXN, CCDC71, EXOC2, CCZ1, PNPLA4,
EXD2, TSTD2, NCBP1, MOSMO, PEX12, SRFBP1, GPR107, SETDB1, SYNRG, ARPP19, TMEM129, TACC3, AMBRA1, EIF1AD, BANF1, KIF20A, BRD8, PRICKLE4, FRS3, SSBP1, THYN1, ACAD8, SZT2, MED8, BSDC1,
GPANK1, CSNK2B, PHRF1, SURF2, SURF1, LRIF1, GOLGA1, ARL6IP6, ELOC, KDM8, RMDN2, USP16, POLR2F, C22orf23, DDOST, HSPA5, UTP4, DERPC, CHTF8, PTAR1, ZNF384, OSER1, BNIP2, TIGD6, HMGXB3,
ZNF800, PPP1R12B, ZSCAN5A, SNX11, CLUH, DPP8, ZC3H15, MTPN, LUZP6, OTUB1, EXOC4, PRIM1, ZBTB26, NME7, BLZF1, RAD54L, PPM1B, G6PC3, CCDC91, HSPBP1, TMX2, MED19, ZDHHC7, DPH2, NUCB1,
CCDC174, ZNF225, MRPS22, FAM185A, THOC2, ZNF567, PGAP3, ERBB2, BUB3, PAK4, DDA1, MTX1, ZBTB37, ZNF343, SCAF1, POLD1, TIMM17A, CHMP2A, CAND1, SRCAP, LOC730183, MRPS18A, MITD1, ZC3H10, HEATR5A,
CRTC2, DYNC2I1, MAP2K5, ZNF605, TRMT1L, SWT1, ZNHIT3, NCDN, KIAA0319L, SEC24C, RNF220, NDUFC1, NAA15, FBXO30, PSMD2, IMMT, MED15, ATAD1, EIF2B3, OCIAD1, NEDD8-MDP1, NEDD8, GMPR2, NDUFS6, RSRC1,
PSMA1, SLC25A6, STMP1, DUT, BCAS3, DROSHA, C5orf22, VPS72, ARIH2, COX19, DYNC2I2, VAMP4, ZNF56P, NR2C1, PAPSS1, SURF6, TRIP12, FBXO36, TMEM209, PHAX, TMEM43, CHCHD4, HEXD, EXOSC4, SP2,
FBXW11, UBE2J2, RAB30, PIGC, SAP18, TFB2M, CNST, NSUN5, SAXO2, EFL1, SLC25A17, METTL3, OTULIN, AP5Z1, PDSS1, TBCEL-TECTA, TBCEL, VPS52, RPS18, INTS4, NUB1, IKBKG, G6PD, NAA50, ATP6V1A,
DPH1, VRK2, OSBPL11, TMEM186, PMM2, TTC17, SCP2, TTF1, RIC8B, RIMOC1, TMEM161B, FAN1, CYRIB, RIF1, PRR3, GNL1, BAZ1B, YAE1, BPNT2, IFT70A, ERGIC3, SYS1, PUS10, PEX13, MLST8,
BIRC6, VIRMA, NDUFS1, EEF1B2, LACTB, FEM1A, TAF6L, RAB5C, MTG1, CLPX, CDK11A, KLHL20, PGAM1, SHPRH, WIZ, PLD3, C19orf47, TRIM44, SLC25A38, ZFR, TAF3, PTCD1, CPSF4, FASTKD1, ZSWIM1,
SRSF4, CASP8, PET117, KAT14, ZNF747, DAXX, RWDD1, SPCS1, GLT8D1, CPPED1, TOP3A, SMCR8, INO80, LUC7L2, FMC1-LUC7L2, STOML2, RPL32, TMEM234, EIF3I, ANTXR1, AAR2, TM2D3, SUPT5H, BOLA3, IGBP1,
PIKFYVE, FBXW5, C8G, PEX16, RAF1, AK2, TANK, FMC1, TRAPPC11, RWDD4, SUPT7L, SLC4A1AP, NCBP2AS2, NCBP2, FOXJ3, ZNF268, THBS4, MTX3, CRADD, SDHAF1, EIF2AK1, ESRRA, SETDB2, CAB39L, CCT8,
ISY1-RAB43, ISY1, TOMM40, RPL22, MANEA, TOR1A, LRGUK, ZNF451, REXO4, ZNF513, GTF2H2C, SRSF2, MFSD11, SENP1, PFKM, GNE, HEATR6, TPK1, PRPF4, CDC26, NDUFS2, PAM16, WDR83OS, WDR83, IKZF4,
MINPP1, GTF2H2C_2, WDPCP, MDH1, HPF1, OSBP, PEX14, KMT5A, POLD3, MRPL4, PPRC1, CHKB, PPIL2, PDE4C, COPS4, LIN37, MYBBP1A, TBP, DRC7, MTHFR, CUL9, OXA1L, PIGL, OGFOD1, NUDT21,
DICER1, UROS, BCCIP, PLA2G15, SP140L, FAM161B, COQ6, EIF2S1, ATP6V1D, ING4, PSMB1, LSM5, SHC1, CKS1B, COMMD3-BMI1, COMMD3, INTS9, HMBOX1, TCP1, MRPL18, MBD1, TTLL12, LEMD2, ELMOD2, RPS15A,
CCNT2, RNGTT, KLHDC10, LRP12, PMS2, AIMP2, RCC1L, GANAB, POMT1, AP3S2, SMIM12, BCL7B, BRD3OS, SUDS3, GTF2H2, NDUFA5, GINS3, PSMD7, RASAL2, NCLN, ZNF841, MARS1, ARHGAP9, PDPR, WRAP53,
TP53, COX16, SCNM1, LYSMD1, VPS28, PDAP1, BUD31, DCLRE1B, AP4B1, CLK3, SOS1, MTFR1L, FRG1, ZNF76, NHP2, WDR37, ARMH3, UBE4A, ACACA, ZNF263, POC1B-GALNT4, PSMF1, VPS13D, SKIDA1, KRABD4,
UBR4, CCNY, ZNF302, SGTA, CLASRP, HIPK1, KRAS, FKBPL, NDUFS7, ARL6IP1, BROX, AIDA, TOM1L2, DRC3, SLC25A14, PSMA5, SETD4, CAPZB, METTL13, SLC30A7, EXTL2, UFD1, CDC45, PEF1, MZT1,
BORA, DHX33, TCOF1, THUMPD3, RTEL1, FAM120C, HMGN4, UBE2T, DMAP1, CEP128, QSOX2, VPS26C, TTC21A, GORASP1, COX7A2, SDHB, PLGRKT, ZBTB34, THBS3, PRKACA, GRPEL1, GSPT1, MRPS26, PHACTR2, INVS,
ERP44, ZNF227, GMNN, GSDMD, SEPTIN1, PATZ1, OTUD6B, MACROH2A1, ZNF484, DDX10, GPR108, WDR35, PRORP, PPP2R3C, CDKN2D, TCEA2, ATP5MC3, WDR13, NME1-NME2, NME1, SCRN2, MFSD8, ABHD18, RNPS1, ASCC2,
WDR12, CARF, TIMCC, DEDD, LCMT1, COMMD10, HDGF, IFFO1, CALR3, C19orf44, ZBTB40, POMP, KATNA1, SUCLG1, NTPCR, SLC30A9, ZSWIM3, ACOT8, SHFL, CYB5R4, DCTN6, TSR2, RNF20, PIN4, ZNF528,
PTBP1, OPA1, HSPE1-MOB4, HSPE1, HSPD1, VIPAS39, AHSA1, ZC3H11A, TECPR1, STX18, MARCHF5, CPEB3, TRAPPC10, ATAT1, SMIM14, PDCD7, CDC25A, GALNT2, TRAPPC12, SEL1L, ZCCHC9, TAOK3, NPRL2, CYB561D2, ZKSCAN5,
SKIC3, ARSK, PSMB4, PA2G4, ALG8, TSLIG3B, AP1AR, CDK5RAP2, NUP214, CNOT8, AP5S1, FRA10AC1, SULT6B1, CEBPZOS, MMUT, CENPQ, COQ7, EIPR1, TOMM7, MTOR, METTL9, PCNA, CDS2, PDE12, CWC25,
CALCOCO1, POP5, GOLGA4, C2CD5, AHCYL1, TRMT10A, MTTP, LRRCC1, CXXC1, ZNF524, FIZ1, KATNB1, GDAP1, MTIF2, ATP7B, ALG11, ZNF202, MVD, NDUFB3, HYCC2, PDZD11, KIF4A, SNX18, SKIC8, PACRGL,
VPS50, UMAD1, HEPACAM2, IPPK, OVCA2, ZNF219, TRIM4, INCENP, TIMM23, RAMAC, C10orf143, ASB1, ANKHD1-EIF4EBP3, ANKHD1, ARHGAP45, STK11, PABPN1, ZNF337, FBXO7, PLEKHA3, MAD2L1BP, GTPBP2, GPHN, CCDC12, ZNF320,
CYP20A1, PSD, MED26, LYSMD4, USF1, ARHGEF18, FSD1L, DCP1B, NOLC1, ATP13A1, ARCN1, DERL1, ARSA, ZNF808, ZNF780B, NUP155, C1orf159, BCL10, POLRMT, THG1L, STAM2, UBR2, PRDM4, PPP1R11, YIF1B,
FBXL17, SRPRA, KAT6B, TEPSIN, NDUFAF8, OTUD5, SCAND1, LINS1, ASB7, SMIM26, CCDC43, TTC12, EMC4, ADPRHL1, AFG1L, ITFG2, DUS2, DDX28, EIF1, SEPTIN9, TOMM22, SNX19, MFN2, DNAJC2, TEX2
